# regulation of pupariation

Organism: Drosophila melanogaster
Source: Gene Ontology annotations
Aspect: biological process
Evidence codes: IMP mutant phenotype

Any process that modulates the onset of pupariation.

Genes annotated directly (1):
- Hr4 (Hormone receptor 4): involved in, IMP PMID:15935763

Further genes annotated to more specific terms (2):
Ilp8, Lgr3

Identifier: GO:0106023
Parent terms: is a regulation of post-embryonic development
Regulates: regulates pupariation
Child terms with annotated genes: negative regulation of pupariation (2)
